CORL24
Homo sapiens, Harmonizome dataset CCLE Cell Line Gene Expression Profiles

disease: carcinoma, small cell (Cell Line Ontology, CLO_0002588)

Set type: cell line
Association: gene-cell line associations by differential expression of gene across cell lines
Measurement: gene expression by microarray

High expression (839):
TCERG1L, AKNAD1, GNG8, LOC100652824, DRC11, NIM1K, CLRN1, SLC5A12, DHRS7C, C22orf31, SYNDIG1L, FRMD1, TRIM62, MTF1, LHFPL5, AGO3, PLAAT1, MGC2889, SPATA42, PRSS58, FGF12, CBLN4, CRIP3, CCDC83, LINC01558,
HS3ST5, KCND2, NRG3, USH2A, BEND7, L1TD1, ZBTB8B, ACTL7B, IRX2, C3orf70, ZNF362, KRT33B, SF3A3, THSD7B, LRRC37B, CA10, NT5DC3, CFAP43, RBBP4, KLHL8, TEKT2, USP42, ZNF334, PCDHA2, SPICE1,
ABCA5, ANKEF1, CEP126, SVBP, IFT70A, CCDC158, NMBR, PGM2L1, RNF32-DT, LRRC10B, BEST4, ANKFN1, ELMOD1, CIB2, ERICH3, PDZRN4, MYO3A, FNDC5, KCNS2, TMEM132D, MYO15A, ZPBP, RPRM, ECRG4, CFAP206,
SOWAHA, MYO3B, SLC7A14, CLXN, PKIB, TRIM36, FAM184B, CDH22, DCLK3, MANEAL, KLHL34, UTP11, DYDC1, DYNC1LI2, GPSM2, KLHL27, SHE, PIK3CA, ANO5, NPB, EMILIN3, AGO1, C15orf61, LDB3, ENAH,
HTR5A, AMPH, MREG, RIMS2, SH3PXD2A, USP37, ADRA1A, PHOSPHO2, ZMYM4, TMEM74, RASD2, GNL2, POU4F2, TJAP1, AKAIN1, CNTN3, POPDC1-AS1, TAC3, EFCAB6, MPPED2, CFAP61, EFHC2, GPR88, KCNH6, SLC4A5,
COL9A2, CACNG2, PCDH8, EYA1, ACTR5, PJVK, LOC283731, MYO6, HPCA, FGGY, ZFP69B, GRIN2A, NNAT, DBIL5P, LONRF2, PEX5L, ATOH7, VASH2, RAVER2, HMGCLL1, RBM24, NWD2, YRDC, SIX1, SLITRK1,
CACNA2D2, KPNA6, PHAF1, PCP4, C14orf93, ZBTB18, RNF182, TIPE1, ZBTB8A, NHLH1, AIRIM, SERTAD4, ATRNL1, KCNC1, NEB, EGFL6, SRRM4, LMOD2, CNTN2, ADAD1, NEUROD6, POU4F3, ADAM11, GALNT16, LRRC36,
LOC645321, KSR2, SLCO6A1, EXO5, DDHD1, ZNF554, PLIN5, MDH1B, ATP4A, TESK2, ANKHD1, SHOX2, RIMS3, UNC80, LOC100506858, MEX3A, SCMH1, FAM241A, CEP85L, C14orf132, FGF21, ATOH1, FOXE3, SCGB2A1, LHX3,
ZBBX, WDR72, ADGRB2, SLCO1A2, RYR3, ZFP69, CCDC148, ZXDC, ADPRS, SUCO, SPSB4, GPR4, CLUL1, MTMR9LP, FRMD3, RNASEH2A, MAP6D1, LOC441179, DAPL1, CDCA8, WNK3, GRPEL2, DMAP1, UBA52, EGFEM1P,
RUNX1T1, CCDC3, INO80D, CLSPN, CNMD, GPR26, ERC2-IT1, CAV3, IQUB, DUSP8, LINC01550, SPEF2, CDKN1C, PCDHA9, NRN1, PAX6, THBS4, HCN1, SMIM8, POU2AF3, DMRT1, ZNF684, CRTAC1, RTL6, SLC25A27,
SLC17A6, SPDYA, JAG2, ERI3, TRDMT1, LRGUK, EFHC1, TMEM121B, SLC8A2, FZD3, NEFL, BRINP2, PTPRT, KCNH7, CFAP96, CIMIP2C, CHRNA10, CNGA3, LHFPL3, TAL2, HES6, NEXMIF, PPP1R17, MYOD1, OPRK1,
CADM2, GRIA2, GALNT13, BMX, WBP2NL, SLC32A1, ZNF708, ELAVL1, RIPPLY3, RAB15, FZD9, DLK2, NEUROD1, NHSL1, LOC375196, ZNF287, ACBD5, NELL1, ZDBF2, CSMD2, RLF, SSH2, NRXN3, TTC7B, DGKG,
YPEL2, CRABP1, FRA10AC1, INSYN2A, DCDC1, MNS1, CDK19, CNTNAP5, TEX14, USP1, NRXN1, SRPK3, CFAP36, C1orf122, COL21A1, ADGRL3, PLPPR1, WIPF3, NEBL, INPP5B, FOXJ3, XCL1, XKR6, FBN3, WNK1,
DNAJC27, RIBC2, CYP46A1, RPL36, SLCO4C1, MARCKSL1, ZNF75D, MFAP4, IQCC, GALNT17, SHISA8, PIEZO2, SKP1, ZNF385A, NTRK3, CD8B, CHRNA1, SNTG2, NFYC, SYT6, GPRASP1, IRAK1BP1, LOC100132891, OPCML, RYR2,
HNRNPA0, NFIA, BEND5, ADAMTS14, CCNJ, CTPS1, EYA4, LINC01561, CYB561D1, BAG5, SSX2IP, CABLES2, AKIRIN1, PPCS, RASL10A, VPS53, CLASP1, DPP10, CBLN1, TTC28, IQCH, XKR4, BBOF1, LRRC73, AGO4,
RHBDL3, NKAIN3, KDM6B, ZC3H6, CCHCR1, ILKAP, SALL2, BMAL1, KIF3A, CTNND2, SALL3, NEUROD2, ASTE1, ALMS1, LOC283588, PGF, IFT122, FAM161B, TXLNA, IFT52, BEX2, FAM161A, ZNF467, MIR3682, ESYT3,
DACT1, KRABD2, RMP64, LSAMP, ZMPSTE24, ST8SIA3, ACSL6, ZDHHC23, KANK4, TCF4, MKX, SS18L1, LOC284578, EPHA10, FLRT1, LRRC8B, SETBP1, EPPIN, VPS37D, PSD3, FAM117B, LOC100130964, ATP2B2, CYP27C1, ASIC2,
CCDC15, GRM3, SMAD5, CCDC14, LRFN5, ZNF555, ARK2C, ZRANB1, RXYLT1, AGPAT5, TMEM266, SEMA5B, PDZD2, OSCP1, MATCAP1, TIAM2, ALX3, STXBP5L, GPR6, PCNP, LOC643923, SUDS3, CIAO2B, SANBR, RRAGC,
ZNF135, DOK6, ZDHHC4, NEDD1, ODAD2, GID8, HIF3A, PIR, CYS1, ANKRD50, SRGAP1, ARF2P, MTRFR, DSCAM, KDM4A, STOX1, ARL3, KIF19, PLEKHM3, ESRRG, MIMS2, OTOS, MYCL, MT3, MAPK7,
SATB2, HIP1, TMEM39B, MB21D2, FAT4, C1orf216, SPMIP6, GNAZ, IFT70B, PNMA8A, OTOGL, HS3ST4, HS3ST2, HAPLN4, OTULINL, CCDC178, IGSF1, CACNA1B, GABARAP, AFDN-DT, NEO1, WDR44, MAGEF1, TDRD10, LOC100506082,
MADD, TMEM132E, NYAP2, DNALI1, TSLIG1, ZFP3, PKP4, EIF4A2, MLF1, KALRN, MRAP2, DNAL1, ATP2B3, OLFM3, SNAP25, HSD11B2, CHST9, PAQR9, CDH7, POU4F1, CCDC181, LRRC8C-DT, C11orf87, TRIT1, TCEAL2,
TRIM45, ARHGAP36, CFAP57, EFR3B, PGAP4, MORN4, PDRG1, RIMBP2, FSIP2, NASP, L3MBTL4, HDAC2, KLHL32, RBFOX3, FBXO15, YAE1, TIGD2, NAE1, NDUFS5, LRTM2, DNM3, SCAPER, ATP6V0B, PDE1A, RAPGEF5,
FANCL, TMEM74B, UBASH3B, ARMC8, DAAM1, COLCA1, AP3M2, TMEM35B, MYO1H, USF3, ZNF280B, SLC24A4, CNKSR2, SLC24A2, FLJ22184, CNR1, CNPY1, CFAP91, DACH1, CACNB2, PASK, ZXDA, ICA1L, GLDN, CDH23,
ERC2, TAGLN3, PPIE, LY6H, SMAP2, KCNK3, ASGR1, CELF5, IMMP1L, DUSP15, STMN2, GABRB2, YPEL1, RIMS1, POU3F1, WASF1, CFAP210, GPRASP3, SYT9, RPH3A, ADAMTS8, DAGLA, TBPL1, ADAM1A, CASP8AP2,
ATF5, RSBN1, SEZ6L, ANKS1B, S100PBP, CCDC24, LINGO2, LOH12CR2, SPMIP4, H1-10, SAXO6, CRYBA2, BSDC1, INSM1, PRR18, RALA, PIGZ, ENHO, HAMP, ARL6, TRMT9B, PALM, RDH12, NAPB, SHISAL1,
NRIP2, CFAP300, KHDRBS2, LOC440117, SCN3B, SEZ6, CDON, SPMIP5, OLIG1, UBN2, DNAAF1, MARK1, C12orf56, SHD, NAB1, TAFA1, NCAN, AQP4, C1QTNF3, TMEM151B, CUX2, RNF32, PCP4L1, CST3, RBFA,
SYN3, ZSWIM5, C20orf204, MARCHF1, SGCG, DUSP26, RBFOX1, CATSPERT, ZNF33A, NPY, F13A1, ATL1, CSPG5, CFAP299, SMTNL2, CACNA1A, IGSF10, ZNF462, ATP1A1, HAND2-AS1, PGAM2, HIC2, TTC29, CNTNAP2, CEP162,
TMEM132C, GUCY1A2, SCAMP5, GPC3, FZD8, CASTOR3P, RTN1, VEZF1, TMPRSS3, LOC441204, CSNK1A1P1, NRSN1, PABPC4L, KRT20, NUP153, CD200, ERCC3, COX4I2, KCNN2, LOC388780, NPTX2, POU6F2, CYCS, OSBPL1A, SDK1,
CCP110, EMSY, GKAP1, SNAP91, TGS1, KISS1R, GIGYF1, MSS51, MIAT, LOC284023, CCKBR, MAB21L1, DGCR5, SCML2, ZNF709, SPATA17, KCNMB2, CPEB3, MARCHF11, PPDPFL, STK32A, BAALC-AS2, ADGRF5, CRLF1, DNAI7,
NCK2, IGLV3-25, PAK3, SLC68A1, ELOVL4, MYH7B, FRMPD1, SRSF6, LMO1, PPFIA2, NPAT, TENM4, RNF38, MBL1P, C12orf57, NOD2, SLN, NSD3, TET1, SNHG28, PHTF1, PDE4C, RAMP2, CCDC30, C10orf88,
EIF3L, TRPC2, LOC100287015, RADIL, NME5, BLTP3A, ZNF396, SNCB, FAM184A, EYA2, PRELID2, RRAGD, DSN1, BNIP3L, MMD2, SPATA7, MFSD2A, ABCC9, ZMYM1, ZFP42, KCNG1, ABHD10, UNK, ADRA2A, SPATA33,
RASGEF1B, RELN, INSC, ATG9B, IQCN, C2orf69, CMTM4, CCSER2, HAND2, TAFA4, RIMKLA, ODAD4, SMPX, GRK4, LHFPL4, SRSF12, FBXO45, CCDC40, CHRNA3, HEYL, EFCAB7, PER3, RPRML, TNRC6B, HDAC1,
CCDC177, PP12719, TMEM68, AUTS2, SLC26A10P, PRKN, KCTD3, GDAP1L1, LOC100507353, KIAA0319, CADM1, KCNB1, GAD2, DYNC2LI1, CD5, PHF21B, VWA5B2, NTNG1, MBNL3, RBM20, TSPAN18, MICAL2, SHANK2, MAGI2, CCM2L,
DDIT4L, GLCE, ARG2, B3GAT1, WAC, SYN2, GUSBP1, PPFIA4, EBF1, LOC728392, ASXL3, NCOA1, KIF21A, MOAP1

Low expression (1321):
SZRD1, DPM2, NDOR1, SPRY3, SURF4, NTN3, TMEM222, ARMC7, NOVA2, LOC339298, CCL21, PMPCA, CACNG6, IDO1, ZBTB17, CIAO3, LOC283194, LST1, MFN2, PDC, WWP2, SPDEF, SLC22A8, ZACN, FGF6,
CAPNS2, TG, GPT, CREB3L4, RHD, IGHM, MMP19, PSMB10, TUFM, MPV17L, TNFRSF4, TRIM41, JPH2, DNAH1, FREY1, ALOX12, H2BC6, KRT75, FBRS, PAX8, ZNF598, PRELID1, CAPZB, PLK5, SQSTM1,
PRR22, SLC27A4, TRAF7, RDH8, BPIFB4, TSPAN32, CLCN7, KCNK16, KLHL17, GRPEL1, RPUSD1, ABHD16A, AMZ1, MRAP, NOC2L, SDF4, RGS14, TBC1D10B, OR1C1, TKT, ZNF688, SEC13, MRGPRX4, GRIK4, METAP1,
RTP3, SPATA8, FSHR, UCN2, CEACAM19, MAN1B1, DNAJC11, DCST1, SLX9, FBXL19, COL17A1, BTN3A1, FN3K, LCN15, ATP6V0C, SNX1, DTX2, USB1, CIROZ, GARIN4, VPS4A, CLN3, HIGD2A, BCL6B, IFRD2,
TIMD4, CHMP1A, NFKBID, OR2F1, CHRM5, DHDDS, HEMK2, RAP1GDS1, POLR2C, CYTL1, LOC646268, GHRL, WDFY4, ELMOD3, LINC00421, TIRAP, FAM170A, OR12D2, ALDH3B2, CDC42, LYVE1, PLEKHN1, RABEPK, MRM1, ADAM15,
CDHR2, TRIM21, ZDHHC3, SPATA3, DHX38, SH2B1, YIPF2, UQCRC1, H3C1, IL16, KISS1, SIGLEC1, SVEP1, FABP6, FBXO27, URM1, REC114, PRODH2, PRSS22, GLRA1, XPO6, POM121L12, SIGLEC7, AMDHD2, MGAT1,
AP3B1, RRP9, ATAD3B, SLC38A7, CDSN, LIMK1, PTCRA, CCNP, TMEM165, ZNF843, GATA1, RMDN3, SULT1A2, ARID5B, ADGRG3, FBXW5, MRPL24, ASPG, ERLN, B4GALT7, DDOST, PRX, CIB3, KRTAP4-4, SPACA4,
DFFA, ADAM20, LRCH4, REN, PRKCB, CIAPIN1, TMEM87A, TSR3, ENTR1, PTGES2, MAPK3, MPG, FBXO39, PGLYRP3, CTXN3, GRK6, CIMAP1D, RBBP8NL, SSTR3, CHTF8, PGC, WDR1, ART5, SLC39A1, RNF40,
SHISA5, P2RX1, MYPN, SEMA7A, BPNT1, ENO1, WAS, ANGPTL8, CACNG8, POMP, MYL12A, INSRR, DEFB119, FOXP3, LYPLA2, CFHR5, SELPLG, LLPH, FAM221B, INO80, SLC75A1, MST1, VWF, KCTD5, PMM2,
ZBTB7C-AS2, GOLGA6L2, RCC1, ALS2CL, MLST8, MRPS2, SLC46A2, CTU2, IL37, B3GNT6, FPGS, NR1D1, CAPN8, C9orf78, PHEX, NEUROG1, CHORDC1, TBL3, SPG11, CTRC, ZYX, AP1G1, CBR3-AS1, FCER1G, WFDC9,
NCR3, SCARF1, ADTRP, CD28, TMED9, ELOVL6, SSPOP, ASMTL-AS1, GRHPR, GAL3ST2, TCIRG1, RABEP2, PTGDR, CSHL1, COQ9, NAPSA, ACTL8, TRAPPC2L, NPAS1, VWA3A, ZNF619, GCKR, AQP2, PCDH12, PTAFR,
RARG, MRRF, CLIC6, NOB1, CADM3, LRRC4B, LMAN2, PSME3, SP110, HTR7, GLYATL1, SSTR5, GRIN1, PGAP6, LMOD1, TXNDC11, RXFP2, TOM1, SPOUT1, FGFRL1, SURF6, DPP9, MAPK9, SSNA1, LOC255654,
FBXL19-AS1, CLIC1, FLYWCH1, ELK1, CDH16, MUL1, PEX16, REG4, KIR2DL4, APOL2, TRIM5, SPNS1, BPIFA3, CD22, SLC52A2, ATOSB, POLR1A, BLK, NOX1, VPS18, ESR1, KCNJ5, ZBTB7B, GAS2L2, ECE1,
CTSC, GLRX, RPUSD2, NTMT1, CREB3L1, FUT6, IRAG1, GLYCTK, SPMIP9, OR1Q1, MIIP, GRIN2B, PKMYT1, PELO, BTN3A2, ZNF524, BFAR, NOCT, ACOX3, PARP3, IL34, FKBP15, TBC1D13, ARPC4, GPR21,
IKBKE, NMUR2, YIF1B, PPIL3, CA5BP1, RUNX1, GDF5, KCNQ1DN, RLBP1, GAR1, DECR1, RNPEPL1, SUN5, IL27, ABCE1, NDUFB10, MYOM3, MAPKAP1, ECSCR, GALNT8, EMC7, TMEM129, CHCHD4, AGRP, NFKB1,
APRT, GALE, KLHDC7A, P2RY6, PSKH1, LOC100129935, CDR2, ARHGEF3, PVRIG, PRDM12, KLK7, DUS2, RAB20, SPTLC1, CD2BP2, MAPKAPK2, DSCR4, IARS1, GOT2, OTUD5, GSC, HMOX2, PSMB7, BRMS1, AKAP3,
IGHMBP2, GYG1, MYRF-AS1, LOC100505727, TTC23, CD209, ANXA2P1, SCN2B, DDX31, MTRR, TRUB2, MMP14, TMED1, CLCNKB, HDAC7, EPOR, NR2F1, ALOXE3, CTLA4, STARD8, STX4, CSF1, TEX10, FTCDNL1, C11orf86,
TNIP2, UBALD1, IL17C, SEC24D, USP40, ACTB, ICAM3, REST, CSF1R, NOAZFP, SBSN, AVEN, MCHR2, IL17RC, PRSS50, C16orf78, DUSP13B, IQSEC2, ICOSLG, ADIG, P2RX7, PCDH18, ACAN, AUP1, TMEM63A,
SYT15, NHERF4, NECAP2, PRDM5, CFAP73, RAB1B, PARP10, ADAT3, TMEM43, GPR15, LRRC3, CLTB, OGDH, ITGA11, BGN, SLC11A1, CHP2, ERN1, ATG7, GPATCH4, ATF7, CSN3, GPR137, MRPL10, PROM2,
TPRA1, SPP2, FAF2, SLC3A2, STAB1, CHRNA6, C16orf89, DMBT1, SEPTIN2, PGD, CDHR5, KARS1, H2AC16, SLC7A6OS, YY2, IL1RAP, LMX1B, GJB1, DCTN5, MAPKAPK3, WDR62, C10orf53, DDA1, SLC8B1, CIMAP1A,
LAP3, XRRA1, ATP10A, NANS, GLP1R, GPR37L1, C16orf86, ZER1, NUDT17, NFKBIB, DDX19A, GMPPB, PDX1, GALNT5, RAPGEF3, MEOX1, MCCC2, ABCB11, FMO1, NFKB2, NAPSB, TAP2, EML3, WNK4, NOP16,
SH2D3C, TKTL1, AQP5, GALNT7, MSRB1, ABO, FAM225A, OXA1L, NOL8, NAA60, LRSAM1, TRIM7, ZFYVE19, MRPL38, LINC00589, IRAK1, PRAMEF12, KLK8, SERPINB8, UBA7, LOC100506860, LARS2, GUF1, AGR3, STARD3,
CST7, ITPK1, FAM171A2, RGS6, MMP17, CST9, INF2, BMP15, ZDHHC7, ESRRB, ERBB2, H2BC12, IGHV4-31, CD7, FGB, CSN1S2AP, TMEM37, AA06, DDX41, CCDC185, SNX17, UPK3B, NPR1, PHYHD1, GPER1,
RNH1, SMR3A, RRP1, PRKG1, ALAD, CCDC51, PRB4, ATP5ME, PSME3IP1, SLC25A34, PPP4C, VARS1, VAMP3, EDF1, CCN5, EMC8, COPS7A, CCDC170, ANKRD60, LRFN2, LOC100506431, PRSS54, RBMS2, UTP15, RUNX2,
EXOC3L4, TAF6L, DCDC2B, CAPN3, FTCD, ECPAS, MRPL32, HSPA6, UBQLN1, CTBP1, ADM2, H2BC7, ABHD16B, DNAJA3, HOXB5, LSM3, PI3, LOC100133039, IGHE, C3P1, VPS39, PCDHA5, FXYD4, BNIP1, TTLL2,
CFHR2, TIPE2, EDAR, ANKRD27, COMMD8, DKKL1, SLC9A1, LOC100505711, DIO3, RAPGEF1, GPN2, HK3, DPEP3, TMEM139, GORASP1, SPRR2G, CYP1A1, CEACAM4, CHRNA2, TRAV8-1, NOP10, AURKAIP1, EXOC1, OSGIN1, ZFPL1,
PPP1R8, BCL7C, DUOXA1, UBAC2, CHI3L2, DNAJC8, RHOA, CLEC10A, TRIM40, TACR3, ADH5, CTF1, POLR3E, PTPA, TEX264, C8A, USO1, SLC31A1, AOC4P, CAPS2, RAB17, ISOC2, GLB1, ZSCAN32, FASTKD4,
PAGE5, TFE3, GPR50, SLC12A4, ABTB2, CASP8, ATAD3A, AGAP2, TNXB, TNFRSF10B, MIR23AHG, MBD3L1, MAPK14, SMCO3, SLC30A5, FAM111A, PLRG1, RILP, OR6W1P, NUDT6, APOA2, CCDC32, COX4I1, SLC19A1, PLEKHA4,
TOGARAM2, ANO7, SCYL1, TOR1A, UTP3, ABCD1, NLGN3, RUSF1, AAAS, DPH7, SH3BGRL, CLEC14A, LGALS8-AS1, SCAMP3, HCG26, LORICRIN, CAMK2A, PML, TAF9, TTN, TELO2, TMEM92, FAM135B, PNMT, SRCAP,
MOB3C, RAB5C, PSMD7, MRTFA, CDAN1, BTN2A1, DIPK2B, TFAP2E, SCN4A, CAPN1, MCL1, LRRC32, ZNF787, ZCCHC4, PDLIM7, CCDC88B, FAXDC2, AARS1, BORCS6, MTMR14, COL6A1, CCL18, NUCB1, OR4D1, CALML6,
AIRE, TMPRSS13, FLVCR2, MVD, SYCN, PVT1, CYB561A3, PLEKHO2, CYSRT1, OGFOD1, CLPTM1, DESI1, GBP4, RFT1, IL36R, AXIN1, EMILIN1, HTT, AQR, NUP188, CRYBA4, GLYR1, ABCB4, RHOD, UTRN,
COL5A3, MEPE, PLA2G2F, TNFRSF1B, TTLL9, MED22, DES, SLC39A7, COX7C, EFHD2, SLAIN2, ADRA2B, MUSK, ARF3, B3GAT3, ANKRD13D, FLI1, TH, FAM3A, LINC01618, TANGO6, EXOSC6, MCRIP2, TMEM150A, LOC338963,
MRPL28, RANGAP1, SPATA12, HM13, PDE1B, TESPA1, KLHL40, LGI4, TNFRSF10C, UCN, MAT2B, GADD45B, ASB10, CASP9, LOC100506319, CPLANE2, NPRL3, RIPK2, ASB6, PPM1K, GNB3, GOLT1A, HSD17B3, RNF151, JMJD7,
BTF3P11, USP49, TRIM38, ZC3H7B, KRTAP5-9, SACK1A, LY6G6D, SLC5A5, GUCA2A, IL19, FCHSD1, SLC5A2, LAT, CEACAM7, PYGM, USP5, SLC25A39, GALR2, NGLY1, ELK3, CNN2, GFUS, BAIAP3, MC2R, SPRYD3,
RAB35, C6orf15, H2BC9, HAPSTR1, CXCR5, GPATCH3, FLJ30679, POLE3, RPS6KA4, SEPTIN12, SELENOF, LPAR4, C21orf91-OT1, PRICKLE3, RHOH, GRK2, GSTCD, HCLS1, LYLDT1, ULBP1, ARF1, STX10, GANC, SOCS3, PSMD3,
EPN1, OGFR, NIP7, MRPL50, HHIP, PFN1, G6PC3, NRBP1, OSBPL7, ADD1, PLB1, GTF3C5, MKNK1, IPO11, TMEM71, ZDHHC18, THBS2, SEC23A, CHST5, MLNR, GALNT2, TPSAB1, AP1S1, KCNU1, GLYATL2,
TGDS, TSLIG3A, LOC441025, MON1B, MAPK8IP3, KCNMB1, B4GALT1, LGALS1, DDX54, COPZ1, UNKL, DSC1, RNASE6, EPS8L3, CD36, CASR, ARPC5L, RHOT2, MCHR1, BCKDK, TMEM33, ARHGEF11, CARMN, FAM120A, RANBP10,
SHBG, TRAP1, TWIST2, APH1A, KCNE5, MAP3K6, GFER, BTN2A2, MAN2B2, ACAD10, DHX37, CFB, LINC00540, ZNF496, MYL10, GTPBP6, SRC, ZNF593, SDHB, TMIE, HKDC1, RNASE1, PI16, ECI1, TRMT1,
UBQLNL, PAEP, KGD4, POU5F1P4, PGLYRP4, TAF12, ALPG, PTPN23, NOP14, GLI4, DNASE1L2, R3HDML, PCSK7, NOC4L, PDGFRB, TTLL10, SLC38A3, KCNJ15, CYP2A7, NCKAP1L, ALDOA, AIFM1, MFAP1, PGAM5, HNF1A,
SLC13A5, KLF16, IGFN1, HSPG2, MPDU1, PNLIPRP1, HSF1, TSGA13, ARRDC1-AS1, NDUFS2, LINC00226, FCN1, ALDH1B1, MYOC, TAOK2, OR3A3, VAC14, EPAS1, FMO9P, DNAJC25, TMBIM6, CMKLR1, CEACAM21, ALG10B, KCNJ1,
SNUPN, LINC00304, MYL1, TBX18, EDEM1, HYAL2, LOC339666, PERM1, ENPP1, LRRC55, CEBPE, ARHGDIA, ANAPC15, CSNK1D, LILRB4, NHLRC4, LPCAT4, NAA35, SERF2, FLNA, SRP68, WFDC10B, LOC100507140, CRTC1, TNK2,
LOC286178, KLK4, ISG15, TMEM61, SLC22A6, SLC47A2, PRR14, MTG2, PATL2, LRRC59, TMEM250, VIT, EFNA4, TNFAIP2, ZNF79, DOCK5, CYTH4, ANAPC2, SETD1A, MRPS34, UCP3, TSKU, PRSS3P2, DNPEP, MIR99AHG,
LMNTD1, IL12RB1, ATP10B, MPV17L2, MRTO4, KRT76, KCNG2, OR2K2, GNG5, OCIAD1, DEFB118, TMEM31, PTCD2, DNAH11, MARCO, TSKS, FUT3, GTF3A, TXN, REXO4, SNHG3, LINC00242, NUBP1, KRT82, NOL6,
PDCD6IP, DIAPH1, TEX101, HDAC11, FATE1, CD68, CCDC22, ELF1, TXNRD2, COMP, NADK, DRD5, RCVRN, TCAIM, ZNF280A, MAP1LC3C, FUT7, DOLPP1, ALG1, MKRN2, LOC727944, ACHE, EVX1, GPR108, ALDH3A1,
UQCRC2, UBE2K, TOP3B, GHRLOS, SYF2, ACTN3, PLOD1, ADGRE5, CASP12, BRWD1-AS1, FBXO42, BCAN, ZBTB22, SLC38A5, LOC100506405, TREM2, MSLN, HELZ2, MECR, UFSP1, D21S2088E, RARS1, PLAAT5, CRYBB1, ORAI1,
FAM178B, RBP5, SECTM1, CFAP157, AQP6, SELP, NAGPA, RAC3, SCARNA2, PBX2, STPG3, ARF4, CD27, ANKS3, SOX21, C11orf24, RGR, TARBP2, DLC1, TUT7, MAGI1-IT1, TMEM143, RAB32, ARAF, RBP3,
SLC17A9, ZCCHC9, CATSPER1, PFKFB1, SLC35B3, POLDIP2, B3GNT3, C4BPB, TMEM184C, CFAP100, SCUBE1, TWF2, RASGRP3, LPP, CCDC13, ARRDC1, LOC91450, SHCBP1, HABP2, ARR3, SLC35A2, ALAS1, MLF2, PHETA1, B2M,
RS1, PPIL2, BIRC7, ITGB2, CCDC7, SIGLEC9, PIGR, ZBTB26, SNAP23, INTS1, ANAPC10, PYCR2, TP63, SMOC1, ITPA, MCU, TSPEAR, CCNH, CASP10, RAB9BP1, TRAV12-2, SLC25A26, NUP93, SARDH, SPCS3,
PSORS1C2, TBX10, OPTC, ACAA1, CDK10, KCNAB1, PROKR2, HLA-DOB, MCCC1, KLHL1, ARAP1, CHCHD2, LOC100506585, TTTY5, ARHGAP25, CORIN, ACSM3, PRAC2, WWC2-AS2, IL21, VDR, CDKL1, C1S, IL2RG, TRNT1,
LOC644794, SMTNL1, TENT2, SAMD4B, AFP, SDSL, UQCC4, HTR3C, CCDC86, NKAIN3, CAPS, TNFRSF1A, C11orf40, STIP1, SETD7, IARS2, RFPL3, TPO, ANTKMT, TREML1, ANXA13, TAGLN2, MFAP3L, CCDC102A, NUDCD2,
ASL, IFNL1, SOX10, SERPINA4, CALHM5, ADAMTSL5, ALDH4A1, CR1L, GART, PLEC, KCND3, MTA2, RCHY1, ANGPTL4, PFDN1, PRKAG1, NFS1, HSPBP1, LCN12, LENG1, MIGA2, TLR6, ZIC3, TCL1B, BIN2,
APOL1, CD1D, GSX1, YKT6, TGM4, TRAV8-3, ARPC1B, LGALS14, DBNL, TMCO4, STIMATE, PDE8B, GSTK1, ROS1, MMP25, EXOC3, LOC339593, TAFAZZIN, PHB1, PTK6, ACBD4, GJA3, CCDC85B, AMPD2, LYPD1,
BTN3A3, DDX28, C3, NEAT1, ARHGEF25, SFXN1, TMEM203, SPG7, OR1G1, EIF4E2, TAF6, ATP6V0E1, COX18, ZNF391, EXOSC7, MBTPS1, SLC22A7, HEPACAM, TMEM140, C19orf47, MPZ
